Structure: insulin secreting cell
Species: Danio rerio
Database: Alliance of Genome Resources curated wild-type expression
Identifier: ZFA:0009101
Synonyms: insulin secreting cells
Parent terms: is a peptide hormone secreting cell
Child terms with annotated genes: pancreatic B cell (16)
Aspect: zebrafish anatomy

Genes expressed here (3):
- arxa (aristaless related homeobox a): (Pharyngula:Prim-15, RNA in situ) PMID:23244389; (Pharyngula:Prim-5, RNA in situ) PMID:23244389
- ins (preproinsulin): (Pharyngula:Prim-15, RNA in situ) PMID:23244389; (Hatching:Long-pec, RNA in situ) PMID:27474396; 5 more
- isl1a (ISL LIM homeobox 1a): (Pharyngula:Prim-5, RNA in situ) PMID:23244389; (Pharyngula:Prim-15, RNA in situ) PMID:23244389

Further genes annotated to more specific terms (13):
- pcsk2 (proprotein convertase subtilisin/kexin type 2)
- irx3a (iroquois homeobox 3a)
- spon1b (spondin 1b)
- ppdpfb (pancreatic progenitor cell differentiation and proliferation factor b)
- nkx6-2 (NK6 homeobox 2)
- adora2aa (adenosine A2a receptor a)
- ndufa4l2a (NDUFA4 mitochondrial complex associated like 2a)
- il1b (interleukin 1, beta)
- gck (glucokinase (hexokinase 4))
- septin15 (septin 15)
- ucn3l (urocortin 3, like)
- hnf1ba (HNF1 homeobox Ba)
- pdx1 (pancreatic and duodenal homeobox 1)
